Organism: Homo sapiens
Source: ChEA3, GTEx co-expression library
Content: the 300 genes whose expression follows the factor's most closely across GTEx samples

Co-expressed genes (300):
IFI16, CASP4, IFITM1, TNFRSF1A, SBNO2, MLKL, DTX3L, SDCBP, SP100, VMP1, DDX60L, PARP9, BCL3, DPYD, IL4R, IFNAR1, IFNGR2, TYMP, HELZ2, ALPK1, IFNAR2, PPP1R18, RAP1B, NUMB, KIAA0040,
CGAS, RBMS1, NMI, STAT3, GRAMD1A, TRIM38, SP110, IFI35, IL10RB, IRAK3, NAMPT, TNFRSF10A, IFNGR1, TMEM35B, STX11, STING1, PTPN2, ELF4, CLIC1, ARPC5, ERI1, RP2, TRIM21, RBM7, PML,
EMILIN2, LITAF, IFITM3, SHISA5, CCDC71L, ZC3HAV1, RELB, PGS1, MSN, USP5, CCRL2, CD93, STOM, SLC30A7, ARPC1B, APOL6, CSGALNACT2, IRF2, RAB27A, MCUB, TNIP2, CARD16, FLI1, RAB8B, GDAP2,
GIMAP4, MAP3K8, MIR3667HG, TLR4, MYD88, OSMR, CMTM7, RARA, IRAK4, IL13RA1, SECTM1, TNFSF13B, HELB, ATP8B4, NUDCD3, RIT1, TMEM106A, LY96, MGAT1, SELP, CARD6, ADPGK, MCMBP, LAIR1, PICALM,
CHSY1, ERICH1, ST8SIA4, FES, NAGA, RIPK3, SP140L, PTPN12, BMX, CTBS, NABP1, CASP10, GABPB1, MCTP2, CASP1, ZNFX1, LSM14B, XRN2, MX2, RAB32, SLC15A3, PYGL, KAT14, CXorf38, BIN3,
PNP, GNAI2, TOM1L2, CCR1, GLA, RIGI, MAPK14, ZNF267, CYBC1, FXYD5, HLX, VASP, SH3TC1, RALB, RAB43, CAP1, COLGALT1, CEBPD, SLC39A1, BST1, BNIP2, PSMB8, GBP2, TRIM22, EDEM2,
SAMSN1, GIMAP5, BTRC, ARID5A, MVP, PLEKHO2, NADK, DOK1, CTSC, CNN2, AGFG1, IL3RA, GSDMD, RNF149, TRIM25, UGCG, BCL7A, ERP44, GIMAP2, B2M, PAK2, ABHD13, UBE2D3, TMEM255B, MILR1,
IL15RA, IRF1, RAB20, ATF6, RIPK2, RELL1, IL18R1, NFIL3, GLIPR2, CSF2RB, MIR4435-2HG, ETS1, SKAP2, RELA, PARP12, ARHGDIA, PHF11, RNASEL, ZFYVE9, RFLNB, CDC42SE1, NOD1, LIN7B, GPR65, ICAM2,
MIER1, RARA-AS1, APBB1IP, CPD, TNFAIP6, PSMB8-AS1, IL17RA, IL18BP, TEF, TLR1, CEMIP2, STK17B, IL1R1, RIN3, SLFN11, LYN, GMFG, PARP4, IRF9, TAP2, TRPV2, RILPL2, CPNE8, UPP1, LILRA6,
JAK3, FNDC3B, TAGLN2, H3-3A, TLR2, TXNDC12, FAM91A1, PTGER2, LCP2, EVI5L, NFKB2, MFAP3, TPK1, FCER1G, SIGLEC9, FCGR2A, HLA-L, PXN, CKLF, CARD8, ADAMTS9, FYB1, STEAP4, HLA-E, ITGAM,
SKP1, TCIRG1, HERC2, VENTX, RNF24, EML3, IMPDH1, TRIM5, TANK, ELF1, DYNC1H1, ARV1, CLEC1A, NFKB1, OSCAR, ATP6V0E1, BAZ1A, MOB1A, ENDOV, CARD8-AS1, IPMK, CYTOR, FOXRED2, HSD17B11, EPSTI1,
DENND3, GNG10, ARPC3, MFSD1, CAMSAP1, AGTRAP, HGF, IRF7, APOL3, FERMT3, SCO2, SLFN12, SLA, STK38, FGR, CYBA, CPEB3, LILRB2, LSM6, ALOX5, CASP8, C3AR1, PARP2, GK, FPR2

Transcription factor: PLSCR1 (phospholipid scramblase 1)
